Transcription factor: ZNF566 (zinc finger protein 566)
Species: Homo sapiens
Database: ChEA3 tissue library, adipose
Content: genes co-expressed with the factor in samples of this tissue

Co-expressed genes (300):
ZFP30 RP11-73B2.6 CHST6 HERC2P4 GS1-114I9.3 DMC1 MACROD2 A2ML1 TRIML2 ZNF253 TIPIN HFM1 RP11-402K9.1 NEDD8-MDP1 TNRC18P1 DPY19L1P2 ZNF792 RPL14P3 CTC-338M12.13 RP11-244J10.1 RP11-176H8.3 RLIMP2 RP1-159M24.1 RPL37P23 LA16C-306E5.2
EFHC2 SHISA7 RP11-386M24.4 ZFP2 DPF1 CHRNA7 TMEM17 PIPSL PPDPFL ASTE1 AC006014.8 ABC13-48559800H2.1 RP11-475C16.1 RGPD8 FTH1P20 AC093616.4 TPM3P9 CYP4F11 DUOX1 HEY2 CEACAM3 ADCY10P1 NEURL1 ZNF561 GCOM1
ZNF419 CFHR1 HSP90AB3P LMLN KLHL4 SHQ1 LL22NC03-80A10.6 BATF2 CRACR2A ZNF71 RABEPK FAM53C ZNF44 RASSF9 RYR3 NRBF2P3 PTGDR EEF1AKMT3 CH507-9B2.9 BMPR1A SIX3 CRADD TTC39A ARG2 ATXN7L2
ZNF766 TIMM8A POLR2J4 LINC02210 TAB3 ZNF844 EEF1A1P6 TUBB2BP1 HECTD2 TMEM186 NPM1P14 RP11-507K12.1 UBR2 MICU3 ANAPC10 SETDB2 RP11-452N17.1 SPATA6 TMTC4 LRRC37A16P TESPA1 RPS23P8 SFMBT2 USP16 GABPB1
MCM8 ALKBH2 DPPA4 SFXN2 RHBDD1 RP13-104F24.3 TIFA CDK8 MCOLN3 ANKEF1 ZCCHC9 INTS10 ZNF382 TRMT6 CCDC152 NME7 UEVLD CMC1 RLF THEM4 CEP89 CRNKL1 POLR1F ZCCHC8 FAM149A
PEX3 SIRT5 TMEM38B ZNF345 TBC1D10C ZNF385D TBC1D5 PGF RNASEK-C17orf49 CHST15 MLYCD KNOP1 SPRING1 ZNF430 CBL NUGGC WDR20 CDK5RAP1 IPO11 GOLPH3L GCA ANKMY2 EEIG2 TTBK2 ZMYM4
CARD16 CLDN18 SLC45A4 MTMR9 THADA NAA35 RBM38 RNF144B RBBP5 C17orf58 RAB11FIP4 KAT14 PAAF1 DCAF12 SYNJ2BP CREB1 IFT122 EPM2A NFXL1 NOL8 ZFY RAB22A RPL36A-HNRNPH2 RAB11FIP1P1 FN3K
CDCA3 SPIRE1 SLC4A1 LCOR TOR4A ADAMTS18 SMC6 MTMR3 DNAJC18 HS3ST1 PPOX LCMT1 SUGT1 VPS36 PHETA1 MTIF2 CHD8 SLC49A4 RNF168 CHFR GALE BCORL1 TGFBRAP1 RPS7P4 RUBCN
JRK SLITRK2 ATAD3C BKGD EXOC2 ZNF318 CBFB CLCN6 VCF1 RP11-705C15.2 DNM1 FADD ACOT9 TLK2 TBXAS1 CMTM7 TM2D1 TAF12 CDC23 ZNF280D ANGEL1 HES7 CPEB2 SLC35D1 SNX11
BMS1 C1QTNF6 RP11-154D6.2 FBXW2 USP30 CH17-5A7.1 CERS5 ZNF573 DGKH HCST NOL9 TRIM25 NUP155 IRAK3 AVEN AC004386.4 MTMR6 HFE PIK3R4 MAD1L1 PTEN U2SURP ZNF761 NOL11 ZNF444
ING1 NEMF MFN1 SMAD5 TMCC3 CDH6 WRN TRIM14 GFRA1 WASHC5 DDX19A H3C8 ZNF790 KMT5B SENP7 RABGAP1L LGALSL LACTB SLC37A4 CTCF PDLIM5 ZNF816 FRMD3 ABRAXAS1 KIF13B
DUSP19 ALG10 TTC21B ACVR2B ZNF765 SMARCA5 DSTYK CACNB2 CEP250 USP47 NCBP1 POMT2 PRICKLE2 LIN7C HNRNPUL2-BSCL2 IFT38 SCYL2 SCLY SLC17A5 TMEM161B GANC CCDC9 ZNF525 VAMP4 YTHDF1
